uniplex complex
Gallus gallus, Gene Ontology annotations

A calcium channel complex in the mitochondrial inner membrane capable of highly-selective calcium channel activity. Its components include the EF-hand-containing proteins mitochondrial calcium uptake 1 (MICU1) and MICU2, the pore-forming subunit mitochondrial calcium uniporter (MCU) and its paralog MCUb, and the MCU regulator EMRE.

Identifier: GO:1990246
Synonyms: mitochondrial uniporter complex; mitochondrial uniporter holocomplex
Parent terms: is a calcium channel complex; is a inner mitochondrial membrane protein complex
Aspect: cellular component
Evidence codes: IBA biological aspect of ancestor; IEA electronic annotation

Genes annotated directly (4):
- MICU3 (mitochondrial calcium uptake family member 3): part of, IBA
- SMDT1 (single-pass membrane protein with aspartate rich tail 1): part of, IEA; IBA
- MICU2 (mitochondrial calcium uptake 2): part of, IBA; IEA
- MCU (mitochondrial calcium uniporter): part of, IBA; IEA
